GO term: interleukin-11 receptor binding
Species: Mus musculus
Database: Gene Ontology annotations
Description: Binding to an interleukin-11 receptor.
Identifier: GO:0005142
Parent terms: is a cytokine receptor binding; is a growth factor receptor binding
Aspect: molecular function
Evidence codes: IPI physical interaction

Genes annotated directly (1):
- Il11 (interleukin 11): enables, IPI with Il11ra1 (has input Il11ra1) PMID:7957045
